cytosolic ribosome assembly
Danio rerio, Gene Ontology annotations

The aggregation, arrangement and bonding together of the large and small ribosomal subunits into a functional cytosolic ribosome. Distinct stages of this process take place first in the nucleolus, then in the nucleus and finally in the cytosol.

Identifier: GO:0042256
Synonyms: mature ribosome assembly
Parent terms: is a ribosome assembly
Aspect: biological process
Evidence codes: IEA electronic annotation; IMP mutant phenotype; ISS sequence or structural similarity

Genes annotated directly (4):
- efl1 (elongation factor like GTPase 1): involved in, IEA
- eif6 (eukaryotic translation initiation factor 6): involved in, IEA
- sbds (SBDS ribosome maturation factor): acts upstream of or within, IMP PMID:32759502 | involved in, IEA
- znf574 (zinc finger protein 574): involved in, ISS
